Organism: Homo sapiens
Source: Probes & Drugs

Targets (4):
- CASP1 (caspase 1): biochemical pActivity 4.4
- CYP3A4 (cytochrome P450 family 3 subfamily A member 4): biochemical pActivity 4.5
- LEF: biochemical pActivity 4.9
- RECQL (RecQ like helicase): biochemical pActivity 4.5

Compound: PD243345
